Organism: Homo sapiens
Source: Harmonizome dataset GAD Gene-Disease Associations
Set type: disease
Association: gene-disease associations curated from genetic association studies
Measurement: genetic association by data aggregation from genome-wide association and other genetic association studies

Genes (16):
TH, SLC18A2, SLC6A2, COMT, HTR2A, DRD2, TPH2, ESR1, MAOB, DISC1, MAOA, CHRNA4, DAO, DRD3, SLC6A4, SLC6A3

Gene list: financial and psychological risk attitudes
disease cluster belonging to disease group psych (Genetic Association Database)
